Organism: Danio rerio
Source: Gene Ontology annotations
Aspect: cellular component
Evidence codes: IBA biological aspect of ancestor; IEA electronic annotation; ISS sequence or structural similarity

Genes annotated directly (1):
- syne3 (spectrin repeat containing, nuclear envelope family member 3): is active in, IBA | located in, IEA

Genes annotated directly: located in, ISS; IEA (5):
tmem53, sigmar1, cptp, itprip, nav3

Genes annotated directly: located in, IEA (6):
syne2a ltc4s si:ch211-137a8.2 syne1a syne1b syne2b

GO term: nuclear outer membrane
The outer, i.e. cytoplasm-facing, lipid bilayer of the nuclear envelope; continuous with the endoplasmic reticulum of the cell and sometimes studded with ribosomes.
Identifier: GO:0005640
Synonyms: nucleus outer envelope; perinuclear membrane
Parent terms: is a nuclear membrane; is a organelle outer membrane; part of nuclear outer membrane-endoplasmic reticulum membrane network
